# FERD3L (Fer3 like bHLH transcription factor)

Organism: Homo sapiens
Source: ChEA3 tissue library, adipose
Content: genes co-expressed with the factor in samples of this tissue

Co-expressed genes (300):
RP11-481L19.2, RP11-322N21.2, PPP1R2P4, C11orf97, RP11-157F24.1, IL21, CDX1, RP11-588H23.5, FADS2B, ENPP7P3, RP11-157L3.6, MRPL42P4, KNOP1P1, RP11-69A21.2, ENPP7P7, RP11-23J9.6, DEFA6, AC005255.5, UBE2Q2P11, RETNLB, TMEM61, RP11-474N8.9, AC096579.13, RP11-605P22.1, RP11-672F9.1,
TMEM247, PFN1P6, PFN1P4, COX7BP2, ACMSD, RP11-382B18.5, AC007389.1, NBPF5P, SRD5A2, CTC-295J13.3, HMGN2P38, RPSAP41, AC055876.1, RP11-119J18.1, INHCAP, HMGB3P20, RP11-613H2.1, CCL27, OR6F1, ANKFN1, RP11-6B6.3, RP11-481L19.3, AC007272.3, DEFB109A, AC144568.4,
PFN1P3, MIPEPP3, AC010547.9, DEFB109B, RPL23AP64, AF001550.9, CTD-2313N18.7, HSFY2, ANKRD18CP, FAM3D, EEF1DP2, CSPG4P5, RP11-64D22.5, DEFB131A, IFITM4P, RP11-392E22.5, HNRNPA1P7, AC025263.3, RP11-303G3.6, MRPS31P4, RP11-885B4.2, RP11-402G3.3, APOA4, RNASE3, GLUD1P6,
ANTXRLP1, SIGLEC22P, RP3-465N24.5, RP11-55J15.2, ZNF705A, GIMD1, FAM25BP, CEACAM20, RP11-343C2.7, ALPI, FAM25A, LRRC7, AC007228.8, CPLX3, C3orf85, ZNF705EP, RP11-848G14.2, ACSM4, RP11-369J21.13, UBE2L2, MS4A15, RP11-15B24.3, KCNK4, CYP4A26P, PPP1R2P1,
RP11-193F5.4, RP11-123K3.4, ARSLP1, SLC39A12, SPINK7, PDE4DIPP4, RP11-84A14.6, HCG22, UBE2Q2P6, DPPA2P4, RP11-586K12.13, RP11-454P7.3, RP3-511B24.5, CTD-2285G11.1, RP3-391O22.3, ENPP7P4, RFPL2, CYP4A27P, RP11-403I13.9, GRM5, AC016582.2, RP11-404P21.9, CCDC192, UGT2B17, KRT18P12,
SLC17A6, KRTAP5-2, TRGV1, RP4-614O4.11, RP11-12A20.11, CLVS2, PTMAP4, RP11-433C9.3, GPR79P, PPIEL, RP11-508N22.9, FAM86FP, RP13-210D15.4, AC073135.8, CICP6, RP11-113C12.4, RFPL1, RP11-58C22.1, PARP4P3, LGALS9DP, RP11-166N6.3, RPL7P42, OR52H2P, RP11-301M17.1, CFAP47,
ANOS2P, RNASE7, RP11-741G21.1, CEP164P1, LILRA4, OR51B5, PTP4A1P6, CKS1BP7, RP11-182J1.14, ANKRD62P1, AGAP13P, MRPL35P3, FSTL5, CALML3, DEFB109D, RAB40AL, SERTM2, RP11-403I13.4, DASS-23B5.1, BRINP3, RP11-77K12.5, SPDYE18, RP11-213G2.1, RP11-402G3.5, RPS21P4,
PGBD4P3, YTHDF3, SI, GLUD1P2, ZP3RP, RP11-112J1.3, AC004381.8, CLCA4, FAM187B2P, CTD-2207L17.1, DUXAP8, ENPP7P2, RP13-210D15.9, RP11-330M2.4, GLYCAM1, HMGN2P35, OOSP1, MGAM2, PRSS51, DDN, RPS10P14, CTD-2104P17.1, ZCCHC12, ERLEC1P1, AC005779.2,
SERPINA15P, CHRM1, AC009120.3, BP-2171C21.2, CATSPERZ, OR6E1P, HMGN2P19, ACSM5P1, AC000095.12, TRIM26BP, CA7, AP005242.1, CTXN2, KIZ, RP1-37E16.12, AC092835.2, RP11-23J9.7, TRGV3, CDH9, SPTLC1P1, LDC1P, XX-FW81066F1.2, RP11-401E9.3, RP11-65B7.2, RP11-248C1.3,
RP11-403P17.5, ZNF512, OR8T1P, BMS1P7, RP3-369A17.2, PPP1R2P2, SRP54-AS1, PYY, RP11-425L10.1, H3P4, LMAN1L, ALPP, HMGN2P27, RP5-937E21.8, RP11-697N18.3, PPP1R2, MICE, RP11-307N16.6, MBL3P, OR3A3, RP11-453E17.3, CCDC196, RP11-343C2.9, RP11-204M4.2, ENPP7P1,
LY6D, OR2A4, SMURF2P1, CTD-2547E10.6, ESRRAP2, BTNL10P, PCBP2, FAM90A26, LCT, TRIM31, GOLGA2P2Y, RP11-1223D19.2, RP11-727A23.1, CTD-2666L21.1, NUS1P2, SCAMP1, TMEM238L, RP11-119D9.4, RP11-553K23.2, SMIM2, TDH, UPK1A, LYPD8, RP1-172N19.1, EVX1,
CR848007.2, RP11-795F19.5, RP13-228J13.10, AC073464.7, NCBP2L, CD99P1, CACNA2D3, LA16C-60H5.7, RPL23AP51, FAM166AP1, TPTE2P5, FAM91A3P, KCNJ4, RNY4P13, AC010642.2, RPL13P6, CH17-270A2.2, ZNRF2P2, RP4-533D7.3, RP11-407P15.1, RPL23AP1, RP11-65N13.6, SLC25A24P1, RP11-351O2.2, RP11-403F21.4
